positive regulation of lymphocyte activation (GO:0051251)
Danio rerio, FishEnrichr library GO Biological Process 2018

Set type: genes annotated to a Gene Ontology biological process

Genes (15):
ddx46, ighd, ighv2-1, ighv4-1, ighv4-2, ighv4-5, ighv4-7, ighv6-2, ighz, igic1s1, si:ch211-180a12, si:ch211-1a19, si:ch211-215c18, si:dkeyp-69c1, thy1
